# PMC8933915-12935 2022 2542 MOESM8 ESM.xlsx-unique Genes MCF7 MET Vs CTR-TAC MET

Organism: Homo sapiens
Source: Enrichr library Rummagene kinases
Set type: gene sets mined from supplementary tables of open-access papers
Resource: https://rummagene.com/

Genes (85):
NOVA1 SLC35D2 UGT2B28 FBXL2 PLD1 PSG3 TPP1 PSG6 PCMTD1 CEACAM6 CEACAM5 CAPN2 PLXDC1 TMPRSS2 BTN2A1 PSG8 ENTPD1 LAMC1 UCP2 GRIP1 CD44 AGO4 LMBRD1 CEACAM1 S100A14
PGM5 SLC12A6 EPAS1 CAMLG SBF2 DSC2 NTN4 ST6GALNAC6 VAT1 ANXA9 OPTN OGA GSN SELENOP PSG9 UGT2B4 MBNL2 TMC4 FOXN3 ASIC1 CEACAM7 SESN1 SLC6A16 UGT2B15 BTN2A3P
KLHL24 UGT2B10 SAMD4A DBP UGT2B7 RBMS2 ATP2B4 IRF2BP2 RAB29 ZMAT3 BNIPL UGT2B17 UGT2B11 MR1 PTK2 SLC49A4 RFX3 BDKRB2 GPR137B HNMT ELF5 PPFIBP2 PDE9A DRAM2 TSPAN31
CLEC7A BTN2A2 ZFAND3 NOA1 PSG1 PSG4 CHST11 CCNG1 PSG7 ZNF217

Study: PMC8933915
